GO term: malonyl-CoA catabolic process
Species: Canis lupus familiaris
Database: Gene Ontology annotations
Description: The chemical reactions and pathways resulting in the breakdown of malonyl-CoA, the S-malonyl derivative of coenzyme A.
Identifier: GO:2001294
Synonyms: malonyl-CoA breakdown; malonyl-CoA catabolism; malonyl-CoA degradation
Parent terms: is a sulfur compound catabolic process; is a purine-containing compound catabolic process; is a nucleoside phosphate catabolic process; is a malonyl-CoA metabolic process
Aspect: biological process
Evidence codes: IBA biological aspect of ancestor; IEA electronic annotation

Genes annotated directly (4):
- MLYCD (malonyl-CoA decarboxylase): involved in, IBA; IEA
- NUDT7 (nudix hydrolase 7): involved in, IEA
- NUDT19 (nudix hydrolase 19): involved in, IEA
- NUDT8 (nudix hydrolase 8): involved in, IEA
